P-type monovalent copper transporter activity
Danio rerio, Gene Ontology annotations

Enables the transfer of a solute or solutes from one side of a membrane to the other according to the reaction: ATP + H2O + Cu+(in) = ADP + phosphate + Cu+(out).

Identifier: GO:0140581
Parent terms: is a copper ion transmembrane transporter activity; is a P-type ion transporter activity; is a ATPase-coupled monoatomic cation transmembrane transporter activity
Aspect: molecular function
Evidence codes: IBA biological aspect of ancestor; IEA electronic annotation

Genes annotated directly (1):
- atp7b (ATPase copper transporting beta): enables, IEA; IBA
